# elongator holoenzyme complex

Organism: Rattus norvegicus
Source: Gene Ontology annotations
Aspect: cellular component
Evidence codes: IBA biological aspect of ancestor; IEA electronic annotation; ISO sequence orthology; ISS sequence or structural similarity

A heterohexameric protein complex composed two discrete heterotrimeric subcomplexes that is involved in modification of wobble nucleosides in tRNA.

Genes annotated directly (2):
- Elp3 (elongator acetyltransferase complex subunit 3): part of, ISO
- Elp4 (elongator acetyltransferase complex subunit 4): part of, IEA; IBA; ISO

Genes annotated directly: part of, IEA; ISS; IBA; ISO (4):
Elp1, Elp2, Elp5, Elp6

Identifier: GO:0033588
Parent terms: is a intracellular protein-containing complex; is a catalytic complex
